abnormal adrenergic neuron morphology
Mus musculus, Mouse Genome Informatics, Mammalian Phenotype annotations of single-gene genotypes

any structural anomaly of the neurons which secrete norepinephrine as a neurotransmitter; adrenergic neurons are mostly sympathetic postganglionic nerves plus some within specific brainstem foci

Identifier: MP:0001026
Parent terms: is a abnormal neuron morphology

Genes whose perturbation gives this phenotype (1):
- Bdnf (brain derived neurotrophic factor): Bdnf<tm1Tbn>/Bdnf<tm1Tbn> PMID:9786221
